Organism: Homo sapiens
Source: PathWhiz, Enrichment Map gene sets

Genes (5):
- MTOR (mechanistic target of rapamycin kinase)
- TYK2 (tyrosine kinase 2)
- MAPK1 (mitogen-activated protein kinase 1)
- JAK1 (Janus kinase 1)
- STAT3 (signal transducer and activator of transcription 3)

Pathway: Stat3 Signaling Pathway
Identifier: PW068597
